Organism: Homo sapiens
Source: Enrichr library GO Biological Process 2026
Set type: genes annotated to a Gene Ontology biological process
Resource: http://www.geneontology.org/

Genes (176):
ABCC1 ACOD1 ADAM8 AGT AGTR1 AIF1 AIM2 AKIRIN2 APOH APP BMP6 CAMK2N1 CARD8 CASP1 CASP12 CASP4 CASP5 CCL1 CCL15 CCL19 CCL21 CCL26 CCL3 CCL5 CCL7
CCN4 CCR1 CCR2 CD180 CD1D CD4 CD47 CEBPA CNTF CPT1A CX3CL1 CXCR3 CYBA DDT DEFB114 DHX9 DUOX1 EMILIN1 EMILIN2 EREG ETS1 F2 F2RL1 FADD FEM1A
FPR2 GBP5 GNA14 GPR4 GPSM3 GRN GSDMD GZMK HRG HYAL2 IFI35 IFNB1 IFNG IFNK IL12B IL13 IL15 IL16 IL17RA IL18 IL1A IL1B IL1R1 IL1RAP IL2
IL21 IL23A IL33 IRGM KAT5 LGALS1 LILRA5 LPL LRSAM1 LY86 LY96 MAP3K8 MAPK13 MDK MGST2 NAIP NAPEPLD NFKBIA NFKBIZ NINJ1 NKG7 NLRC4 NLRP1 NLRP10 NLRP12
NLRP3 NLRP6 NMI OPTN OSM P2RY12 PDCD4 PDE2A PDGFB PDGFRA PDGFRB PLA2G2A PLA2G7 PLAT PLAU PLG PLSCR1 PLSCR2 POLR3B POLR3C POLR3D POLR3F POLR3G PPM1F PRKCA
PTGER4 PTN PTPN11 PYCARD RALB RARRES2 RIOK3 RIPK1 RNF185 RNF31 S100A12 S100A8 S100A9 SASH1 SCARF1 SCIMP SERPINE1 SERPINF2 SETD4 SH2D1B SIGLEC16 SLC15A4 SNCA STAT3 STX3
STX4 TASL TGFB1 THBD THBS1 TLR2 TLR3 TLR4 TLR7 TLR8 TLR9 TNF TNFRSF1A TNFSF4 TNIP1 TRADD TREM2 TRIM56 TSLP TTC1 USF1 VTN WNT5A ZBP1 ZDHHC4
ZP3

Set: Positive Regulation of Response to External Stimulus (GO:0032103)
